GO term: medial cortex septin ring
Species: Schizosaccharomyces pombe
Database: Gene Ontology annotations
Description: A ring-shaped structure that forms at the medial cortex of a symmetrically dividing cell at the onset of cytokinesis; composed of members of the conserved family of filament forming proteins called septins as well as septin-associated proteins.
Identifier: GO:0036391
Parent terms: is a septin ring; is a cleavage apparatus septin structure; part of medial cortex
Aspect: cellular component
Evidence codes: EXP inferred from experiment; IDA direct assay; IEA electronic annotation

Genes annotated directly (9):
- for3 (formin For3): is active in, IDA (existence overlaps mitotic anaphase) PMID:11696322
- gef3 (RhoGEF for Cdc42/Rho3/Rho4 (Gef3)): is active in, IDA (existence overlaps mitotic telophase) PMID:24947517; EXP (existence overlaps mitotic anaphase B) PMID:25411334
- myo2 (myosin II heavy chain myo2): is active in, IDA PMID:26092938
- spn4 (septin Spn4): is active in, IDA PMID:12654901; IDA PMID:15385632
- spn2 (septin spn2): is active in, IDA PMID:15385632; IDA (existence overlaps single-celled organism vegetative growth phase) PMID:20123972
- spn3 (mitotic septin Spn3): is active in, IDA PMID:15385632 | located in, IEA
- mid2 (septin ring organizing protein): is active in, IDA PMID:12654901; IDA PMID:12668659
- spn1 (septin Spn1): is active in, IDA PMID:15385632 | located in, IEA
- knk1 (AAA family ATPase): is active in, IDA PMID:25422470
